microRNA set: Myasthenia gravis autoimmune experimental
Species: Homo sapiens
Database: miEAA, MNDR precursor

microRNAs (83):
hsa-let-7b hsa-let-7c hsa-let-7d hsa-let-7e hsa-let-7f-1 hsa-let-7g hsa-let-7i hsa-mir-106b hsa-mir-10a hsa-mir-122 hsa-mir-1225 hsa-mir-1228 hsa-mir-1234 hsa-mir-1237 hsa-mir-1238 hsa-mir-1249 hsa-mir-125a hsa-mir-130b hsa-mir-139 hsa-mir-140 hsa-mir-142 hsa-mir-144 hsa-mir-145 hsa-mir-146a hsa-mir-149
hsa-mir-150 hsa-mir-155 hsa-mir-15a hsa-mir-15b hsa-mir-17 hsa-mir-181a-2 hsa-mir-181c hsa-mir-183 hsa-mir-185 hsa-mir-188 hsa-mir-18b hsa-mir-191 hsa-mir-192 hsa-mir-193a hsa-mir-197 hsa-mir-200c hsa-mir-20a hsa-mir-20b hsa-mir-21 hsa-mir-210 hsa-mir-22 hsa-mir-221 hsa-mir-23a hsa-mir-25 hsa-mir-27a
hsa-mir-296 hsa-mir-29a hsa-mir-29c hsa-mir-30a hsa-mir-30e hsa-mir-324 hsa-mir-331 hsa-mir-338 hsa-mir-33b hsa-mir-342 hsa-mir-345 hsa-mir-34a hsa-mir-362 hsa-mir-363 hsa-mir-375 hsa-mir-423 hsa-mir-424 hsa-mir-425 hsa-mir-494 hsa-mir-505 hsa-mir-518d hsa-mir-520d hsa-mir-523 hsa-mir-532 hsa-mir-548c
hsa-mir-574 hsa-mir-584 hsa-mir-629 hsa-mir-652 hsa-mir-766 hsa-mir-885 hsa-mir-92b hsa-mir-93
